# potassium ion transmembrane transport

Organism: Homo sapiens
Source: Harmonizome dataset GO Biological Process Annotations 2015
Set type: biological process

A process in which a potassium ion is transported from one side of a membrane to the other. (Gene Ontology, GO_0071805)

Genes (127):
SLC9A7, KCNE3, MTMR6, KCNQ3, AQP1, KCNA2, TMEM38B, ABCC9, KCNH8, CNGA1, KCNG4, CNGA4, KCNAB3, KCNA3, KCNT1, SLC9A8, KCNK4, KCNK3, KCND2, KCNC4, KCNK7, ATP1A1, ATP1B2, KCNAB2, KCNK5,
KCNU1, KCNJ13, KCNN3, CNGA3, FXYD4, CNGA2, ATP1A2, KCNMB1, KCNH5, P2RY12, KCNG3, KCNJ8, KCNK16, HCN2, KCNK10, KCNMB3, KCNS1, KCNT2, KCNK18, KCNA6, KCNIP2, KCNQ5, KCNS2, KCNE2, KCNJ6,
CNGB1, KCNIP1, KCNE4, KCNF1, KCNJ16, KCNC2, KCNJ2, KCNH4, HTR3A, TMEM38A, KCNE1, KCNK9, HPN, KCNH6, KCNMB2, KCNIP3, KCNJ12, KCNV1, KCNJ9, KCNJ11, KCNH7, KCNJ4, KCNMA1, KCNJ14, KCNN4,
TRPM5, CNGB3, KCNQ1, KCND1, KCNN2, HCN3, KCNA10, KCNK2, KCND3, HCN4, KCNB2, KCNA5, KCNQ4, HCN1, KCNH2, KCNA1, CCT8L2, KCNJ3, KCNG1, KCNJ5, KCNK17, PKD2L1, KCNN1, KCNK12, KCNIP4,
KCNJ15, KCNH1, KCNE5, KCNQ2, KCNK15, KCNK1, KCNC1, KCNA7, KCNS3, KCNH3, KCNB1, PKD2, KCNV2, KCNK6, KCNMB4, ABCC8, KCNJ1, KCNAB1, ATP1B1, ATP1B3, KCNJ10, ATP1A3, KCNA4, KCNG2, KCNK13,
REST, KCNC3

Link: http://amigo.geneontology.org/amigo/term/GO:0071805
